autosomal recessive hyper-IgE syndrome 3 with recurrent infections
Xenopus laevis, Alliance of Genome Resources disease annotations

A hyper IgE syndrome that has material basis in homozygous mutation in the ZNF341 gene on chromosome 20q11.

Identifier: DOID:0080595
Synonyms: HIES3; hyper IgE recurrent infection syndrome 3; hyper-IgE recurrent infection syndrome 3, autosomal recessive; ZNF341-RELATED CONDITION; ZNF341-RELATED DISORDERS
Parent terms: is a autosomal recessive disease; is a hyper IgE syndrome
Evidence codes: IEA electronic annotation

Associated genes (1):
- znf341.L (zinc finger protein 341 L homeolog): implicated via orthology, IEA based on ZNF341 (Hsa)
